# AC012215.1

Organism: Homo sapiens
Source: miEAA, NPInter mature

microRNAs (6):
hsa-miR-374c-5p hsa-miR-369-3p hsa-miR-300 hsa-miR-655-3p hsa-miR-124-3p hsa-miR-381-3p
